thick hypodermis
Mus musculus, Mouse Genome Informatics, Mammalian Phenotype annotations of single-gene genotypes

increase in the width of the irregular layer of loose connective tissue containing fibroblasts, adipose cells, and macrophages, that is immediately deep to the skin and superficial to the deep fascia

Identifier: MP:0004127
Parent terms: is a abnormal hypodermis morphology

Genes whose perturbation gives this phenotype (3):
- Col5a2 (collagen, type V, alpha 2): Col5a2<tm1Rmz>/Col5a2<tm1Rmz> PMID:7704020
- ba (bare): ba/ba
- Fbn1 (fibrillin 1): Fbn1<Tsk>/Fbn1<+> PMID:7359004
